polyprenyldihydroxybenzoate methyltransferase activity
Arabidopsis thaliana, Gene Ontology annotations

Catalysis of the reaction: a 3,4-dihydroxy-5-all-trans-polyprenylbenzoate + S-adenosyl-L-methionine = a 3-methoxy,4-hydroxy-5-all-trans-polyprenylbenzoate + S-adenosyl-L-homocysteine + H+.

Identifier: GO:0010420
Synonyms: 3,4-dihydroxy-5-polyprenylbenzoic acid O-methyltransferase activity
Parent terms: is a S-adenosylmethionine-dependent methyltransferase activity
Aspect: molecular function
Evidence codes: IBA biological aspect of ancestor; IEA electronic annotation; IGI genetic interaction

Genes annotated directly (1):
- COQ3 (coenzyme Q 3): enables, IGI with SGD:S000005456 PMID:9628017; IEA; IBA
